# KEGG_MEDICUS_REFERENCE_HYDROXYLATION_OF_HIF

Organism: Homo sapiens
Source: MSigDB 2026.2.Hs, KEGG MEDICUS pathways

Pathway Definition from KEGG: (HIF1A,EPAS1) -- EGLN -> (HIF1A-OH,EPAS1-OH). Hydroxylation of HIF. Pathway ID: N01871. Pathway type: Reference. Pathway class: nt06542 HIF signaling.

Members (5):
EPAS1, HIF1A, EGLN3, EGLN2, EGLN1

Exact source: N01871
